Transcription factor: ZNF610 (zinc finger protein 610)
Species: Homo sapiens
Database: TransmiR v3, ChIP-seq

Level 1: binding at a predicted promoter (11):
hsa-mir-12135, hsa-mir-12136, hsa-mir-21, hsa-mir-4486, hsa-mir-4753, hsa-mir-5584, hsa-mir-6073, hsa-mir-6077, hsa-mir-6508, hsa-mir-6796, hsa-mir-8075

Level 2: binding at a promoter supported by high-throughput data (8):
hsa-mir-499a, hsa-mir-4642, hsa-mir-3939, hsa-mir-3192, hsa-mir-8077, hsa-mir-1254-1, hsa-mir-4644, hsa-mir-6866
